Disease: Endotoxic shock
Species: Homo sapiens
Database: DisGeNET, curated associations
UMLS: C0036981
Class: Pathologic Function

Associated genes (6):
- AQP1 (aquaporin 1 (Colton blood group)): score 0.30; CTD; 1 papers
- C5AR1 (complement C5a receptor 1): score 0.30; CTD; 1 papers
- GC (GC vitamin D binding protein): score 0.30; CTD; 1 papers
- HLA-DRA (major histocompatibility complex, class II, DR alpha): score 0.30; CTD; 1 papers
- NOS2 (nitric oxide synthase 2): score 0.30; CTD; 1 papers
- TNF (tumor necrosis factor): score 0.30; CTD; 1 papers
